Set: Abnormal Pregnancy MP:0009661
Species: Mus musculus
Database: Enrichr library MGI Mammalian Phenotype Level 4 2024
Set type: genes associated with a phenotype
Resource: http://www.informatics.jax.org/

Genes (23):
Nos3, Cbs, Comt, Rasa3, Notch3, Tgif1, Dazap1, Ido1, Clock, Clspn, Asb4, Nr5a2, Per1, Kpna6, Fmn2, F13a1, Dnmt3a, Stox1, Per2, Apc, Tlr3, Kdm3b, Tusc2
